Relations of Homo sapiens GPATCH11 in MSigDB transcription factor motif sets, through Pathway Commons

GPATCH11 has its expression controlled by CDX2; CEBPA; CEBPB; ETS2; NRF1; PAX5; RXRA.